Organism: Homo sapiens
Source: MSigDB 2026.2.Hs, Human Phenotype Ontology

Members (5):
- TOP2B (DNA topoisomerase II beta)
- ALG12 (ALG12 alpha-1,6-mannosyltransferase)
- SASH3 (SAM and SH3 domain containing 3)
- RNF31 (ring finger protein 31)
- RAC2 (Rac family small GTPase 2)

Set: HP_PARTIAL_ABSENCE_OF_SPECIFIC_ANTIBODY_RESPONSE_TO_PROTEIN_CONJUGATED_HAEMOPHILUS_INFLUENZAE_TYPE_B_VACCINE
Partial absence of specific antibody response to protein-conjugated Haemophilus influenzae type b vaccine. A reduced ability to synthesize postvaccination antibodies against a protein-conjugated Haemophilus influenzae type b (Hib) antigen, as measured by antibody titer determination following vaccination. []
Exact source: HP:0410305
